Organism: Homo sapiens
Source: Harmonizome dataset COMPARTMENTS Curated Protein Localization Evidence Scores
Set type: cellular component
Association: protein-cellular component associations by integrating evidence from manual literature curation
Measurement: association by literature curation

Genes (389):
ALS2 HAUS7 HAUS6 HAUS8 BIRC5 HASPIN KIF20B CTDP1 CEP97 PPP2R3C CSNK1D SGO1 HEPACAM2 TTLL5 MAD1L1 PDE4DIP PLK4 PLK2 HAUS4 HAUS5 HAUS2 SLC16A1 CFAP20 CEP20 CEP152
CTNNB1 CCT5 CCT4 CCT8 OFD1 SIRT2 POC5 PIBF1 CCDC85B RITA1 CEP19 HAUS1 HAUS3 PLK3 PLK1 CEP41 CEP44 TRAF5 CLASP1 MKS1 PSEN1 PSEN2 KLHL22 WRN DCAF12
CDC14A CKAP2L SCLT1 ZFYVE19 CEP95 PPP1R12A CDC27 MASTL LCK FAM161A KIF23 KIF24 BRCA2 KIF2A RPGR ZFYVE26 CHD4 CHD3 CEP55 CEP57 TUBG1 GEN1 DCLRE1B CPAP BLOC1S2
IQCB1 ECPAS SASS6 NME7 CEP162 CEP131 KIAA0586 C2CD3 LRRCC1 SSNA1 FBXW11 PLEKHA7 BRSK2 STIL CCDC92 CDK2 CDK1 MIB1 CUL7 CLIP1 RAB11FIP3 NPHP4 CEP135 CHEK1 DYNLRB1
NIN KIF13A TUBGCP6 TUBGCP5 TUBGCP4 TUBGCP3 TUBGCP2 CEP85L CEP164 TBC1D31 CEP85 CEP83 CEP89 CCHCR1 UNC119 SPATC1 PKHD1 MAK BBS7 MAPRE1 USP20 NEK1 NPM1 CEP63 CEP68
SNORA29 ANKRD26 CROCC MZT1 CEP290 CEP295 TCHP CCNB1 CCNB2 DYNC1H1 CCDC61 DTL NDRG1 AKAP9 BBS4 KIZ CCDC15 CCDC14 AUNIP IFT20 GNAI1 GNAI3 GNAI2 ESPL1 CDC16
CEP104 WRAP73 CDK5RAP2 CETN1 CETN2 CETN3 SPICE1 POC1B MZT2A ODF2L SDCCAG8 MAP3K11 CEP350 B9D2 NDE1 KIFC3 RAD51D CEP250 MPLKIP ROCK2 TPGS1 MZT2B DHX9 APC MARK4
CEP43 CNTROB LRRC45 CSNK1A1 PRKACB SSX2IP PRKACA CEP128 DYNC1LI2 DYNC1LI1 CLIC4 CEP120 TMEM67 ARL3 HOOK2 AHI1 ODF2 CEP112 TBCCD1 DYNLL1 SKI DYNLL2 NEDD1 TTC19 ALMS1
KIAA0753 OBSL1 PCM1 DCTN5 CNTLN PARD3 ARL2 DCTN2 ARL2BP SLAIN2 DCTN3 BCL2L1 CKAP5 DCTN1 CKAP2 B9D1 DCTN6 CEP192 DCTN4 CCDC77 CCSAP GSK3B CCDC28B CCP110 PCNA
USP33 PCNT CSPP1 STARD9 DYNC1I2 PAFAH1B1 CEP78 CEP72 CEP70 CEP170 MAP10 CCDC78 RPGRIP1L PRKAR2A CDC25B CCNF PRKAR2B CALM2 CALM3 C10orf90 CALM1 CIB1 DLGAP5 TSKS PLA2G3
CEP76 RAB8A XRCC2 RAP1GAP2 CCDC8 AURKA ACTR1A ACTR1B FBF1 RAB6C NEK2 RNF19A DISC1 HYLS1 POC1A MPHOSPH9 RAB8B IFT140 CAPRIN2 MAPKAPK2 ZNF274 ALDOB BRSK1 TUBE1 MEAF6
NDRG2 NFE2L2 STK26 IFT88 STK24 TNKS2 KIFAP3 MCM3 DYNC2I2 WDR35 TSPYL2 NUP107 AATF XRCC4 HSPA6 COP1 RILPL2 RILPL1 DPF2 ID2 SLC1A4 TSEN2 PPP1R42 MKKS SMAD4
KRT18 TTC8 NHERF1 RAB3IP VPS37A TFAP2A ZMYND10 PCGF5 RABGAP1 PKN2 TACC3 TCEA2 RGS14 UXT HARBI1 EXOC7 UBR4 PSMA1 SYTL4 TUBD1 NUDT21 KIF15 NCAPG AXIN2 TOPORS
EYA2 CTAG2 ELL2 PPP4R2 FLOT1 AAAS UBQLN4 TNFAIP3 POLR3E APEX1 CDC45 PAX2 HSCB MYCBP BICDL1 KIF3A KIF3B MDH1 RIC8B TNKS NIT2 MAP7D3 FBXL7 ARHGEF10 HSPA1B
CYLD POLR3H HSPA1A SNAP29 RGCC IFT52 IFT57 IFT54 IFT80 IFT74 IFT38 HOOK3 IFT46 IFT81 IFT56 CDC20 TXNDC9 RP2 KATNB1 TTC28 USP2 IFT25 PROCR NUBP2 TSSK2
MARCKS IFT22 TTBK2 RANBP1 IFT27 LZTS2 FEZ1 NME1 TUBG2 SPAST NDN NDEL1 SLF1 KATNA1

Gene list: centrosome
A structure comprised of a core structure (in most organisms, a pair of centrioles) and peripheral material from which a microtubule-based structure, such as a spindle apparatus, is organized. Centrosomes occur close to the nucleus during interphase in many eukaryotic cells, though in animal cells it changes continually during the cell-division cycle. (Gene Ontology, GO_0005813)
